microRNA set: tetrahydrofolate interconversion (GO:0035999)
Species: Mus musculus
Database: miEAA, GO Annotations indirect mature

microRNAs (13):
mmu-miR-124-3p mmu-miR-126a-5p mmu-miR-129-5p mmu-miR-199a-3p mmu-miR-199b-3p mmu-miR-30e-5p mmu-miR-335-3p mmu-miR-466d-5p mmu-miR-466i-5p mmu-miR-466k mmu-miR-466l-5p mmu-miR-5101 mmu-miR-669b-5p
